altered vascular endothelial growth factor signaling pathway
Homo sapiens, Rat Genome Database Pathway Ontology annotations

A VEGF mediated pathway that deviates from what its normal course should be. Aberrant VEGF mediated pathways have been implicated in a number of human cancers. Upregulation of VEGF expression is associated with cancer and tumor growth.

Identifier: PW:0000350
Parent terms: is a vascular endothelial growth factor signaling pathway; is a altered growth factor signaling pathway; is a altered cardiovascular system homeostasis pathway
Child terms with annotated genes: altered vascular endothelial growth factor signaling pathway involving the main players (3); altered vascular endothelial growth factor signaling pathway involving proteins affecting its expression (2)
Evidence codes: TAS traceable author statement

Genes annotated directly (1):
- FLT4 (fms related receptor tyrosine kinase 4): TAS PMID:15563310

Further genes annotated to more specific terms (2):
KDR, VEGFA
